# PMC8247203-12894 2021 856 MOESM1 ESM.docx-0-Up-regulated Genes Good Prognosis HR 1 Quadratic Down Genes

Organism: Homo sapiens
Source: Enrichr library Rummagene signatures
Set type: gene sets mined from supplementary tables of open-access papers
Resource: https://rummagene.com/

Labelled up (22):
PDLIM1, GSTP1, ETS2, CD177, CRISPLD2, APOBEC3B, ITGB6, APOBEC3H, KLF10, BHLHE40, NR4A3, APOBEC3G, MET, APOBEC3F, FGFR2, DSC3, PTPRT, ADAMTS1, GABRE, APOBEC3D, WIF1, BCL6

Study: PMC8247203
